# psychosexual disorder

Organism: Homo sapiens
Source: Harmonizome dataset DISEASES Text-mining Gene-Disease Association Evidence Scores
Set type: disease
Association: gene-disease associations from automated text-mining of biomedical literature
Measurement: association by text-mining

Genes (51):
- PDE5A (phosphodiesterase 5A)
- HTR1A (5-hydroxytryptamine receptor 1A)
- SLC6A4 (solute carrier family 6 member 4)
- SHBG (sex hormone binding globulin)
- OXTR (oxytocin receptor)
- SNRPD2 (small nuclear ribonucleoprotein D2 polypeptide)
- PDE4A (phosphodiesterase 4A)
- MC4R (melanocortin 4 receptor)
- SLC6A3 (solute carrier family 6 member 3)
- AP1G1 (adaptor related protein complex 1 subunit gamma 1)
- PRL (prolactin)
- PDE3A (phosphodiesterase 3A)
- PDE11A (phosphodiesterase 11A)
- LEP (leptin)
- HSPG2 (heparan sulfate proteoglycan 2)
- HSD17B2 (hydroxysteroid 17-beta dehydrogenase 2)
- PDE4B (phosphodiesterase 4B)
- CYS1 (cystin 1)
- SIX5 (SIX homeobox 5)
- LSS (lanosterol synthase)
- HTR2A (5-hydroxytryptamine receptor 2A)
- NR4A1 (nuclear receptor subfamily 4 group A member 1)
- BCR (BCR activator of RhoGEF and GTPase)
- NPR1 (natriuretic peptide receptor 1)
- GUCY2C (guanylate cyclase 2C)
- DRD3 (dopamine receptor D3)
- HSD17B1 (hydroxysteroid 17-beta dehydrogenase 1)
- SLC6A2 (solute carrier family 6 member 2)
- CYP2D7 (cytochrome P450 family 2 subfamily D member 7 (gene/pseudogene))
- SULT2A1 (sulfotransferase family 2A member 1)
- CYP2D6 (cytochrome P450 family 2 subfamily D member 6 (gene/pseudogene))
- SIRT3 (sirtuin 3)
- TAC1 (tachykinin precursor 1)
- SP6 (Sp6 transcription factor)
- ADRA1D (adrenoceptor alpha 1D)
- FOS (Fos proto-oncogene, AP-1 transcription factor subunit)
- LY96 (lymphocyte antigen 96)
- ATP2C1 (ATPase secretory pathway Ca2+ transporting 1)
- SLC18A2 (solute carrier family 18 member A2)
- NDUFS7 (NADH:ubiquinone oxidoreductase core subunit S7)
- NDUFS4 (NADH:ubiquinone oxidoreductase subunit S4)
- MMUT (methylmalonyl-CoA mutase)
- ARSH (arylsulfatase family member H)
- AR (androgen receptor)
- ETV3 (ETS variant transcription factor 3)
- LRP5 (LDL receptor related protein 5)
- ESR1 (estrogen receptor 1)
- CXCL8 (C-X-C motif chemokine ligand 8)
- DLL1 (delta like canonical Notch ligand 1)
- HTR3A (5-hydroxytryptamine receptor 3A)
- KLK3 (kallikrein related peptidase 3)
